microRNA set: Tight junction
Species: Mus musculus
Database: miEAA, KEGG mature

microRNAs (220):
mmu-miR-203-3p mmu-miR-3065-5p mmu-miR-883a-3p mmu-miR-199a-3p mmu-miR-875-5p mmu-miR-3097-3p mmu-miR-362-3p mmu-miR-511-5p mmu-miR-3070-3p mmu-miR-200c-3p mmu-miR-466p-3p mmu-miR-669g mmu-miR-9-5p mmu-miR-465b-5p mmu-miR-717 mmu-miR-712-5p mmu-miR-26a-5p mmu-miR-1264-3p mmu-miR-101b-3p mmu-miR-491-5p mmu-miR-126a-3p mmu-miR-1904 mmu-miR-149-5p mmu-miR-15a-5p mmu-miR-425-5p
mmu-miR-139-5p mmu-miR-376c-3p mmu-miR-5135 mmu-miR-3098-3p mmu-miR-211-5p mmu-miR-18b-5p mmu-miR-297a-5p mmu-miR-692 mmu-miR-302a-3p mmu-miR-20a-5p mmu-let-7a-5p mmu-miR-466o-3p mmu-miR-362-5p mmu-miR-5101 mmu-miR-330-5p mmu-miR-3087-3p mmu-miR-1192 mmu-miR-465a-5p mmu-miR-582-5p mmu-miR-3473c mmu-miR-3070-2-3p mmu-miR-301b-3p mmu-miR-335-3p mmu-miR-466p-5p mmu-miR-291b-3p
mmu-miR-1954 mmu-miR-292a-3p mmu-miR-466q mmu-miR-466i-5p mmu-miR-1961 mmu-miR-1897-5p mmu-miR-509-5p mmu-miR-126a-5p mmu-miR-339-5p mmu-miR-467d-5p mmu-miR-200a-3p mmu-let-7d-5p mmu-miR-467e-5p mmu-miR-466c-3p mmu-miR-190a-5p mmu-miR-200b-3p mmu-miR-465c-5p mmu-miR-467h mmu-miR-3100-3p mmu-miR-34a-5p mmu-miR-294-3p mmu-miR-195a-5p mmu-miR-3473a mmu-miR-3093-5p mmu-miR-22-3p
mmu-miR-665-3p mmu-miR-208a-3p mmu-miR-27b-3p mmu-miR-30e-5p mmu-miR-324-3p mmu-miR-1198-5p mmu-miR-338-5p mmu-miR-1943-5p mmu-miR-494-3p mmu-miR-574-3p mmu-miR-136-5p mmu-miR-706 mmu-miR-880-3p mmu-miR-1199-5p mmu-miR-5133 mmu-miR-106b-5p mmu-miR-185-5p mmu-miR-22-5p mmu-miR-5130 mmu-miR-539-3p mmu-miR-18a-5p mmu-miR-202-3p mmu-miR-204-5p mmu-miR-335-5p mmu-miR-290a-3p
mmu-miR-181d-5p mmu-miR-206-3p mmu-miR-30c-5p mmu-miR-590-5p mmu-miR-3057-3p mmu-miR-128-3p mmu-miR-758-3p mmu-miR-19b-3p mmu-miR-20b-5p mmu-miR-466l-5p mmu-miR-144-3p mmu-miR-669n mmu-miR-673-3p mmu-miR-1894-5p mmu-miR-133a-3p mmu-miR-34b-5p mmu-miR-882 mmu-miR-344d-3p mmu-miR-694 mmu-miR-290a-5p mmu-miR-466m-3p mmu-miR-467c-5p mmu-miR-148a-3p mmu-miR-467b-5p mmu-miR-451a
mmu-miR-667-3p mmu-miR-668-3p mmu-let-7b-5p mmu-miR-466e-5p mmu-miR-883a-5p mmu-miR-881-3p mmu-miR-141-3p mmu-miR-377-3p mmu-miR-302b-3p mmu-miR-466f-3p mmu-let-7f-5p mmu-miR-1197-3p mmu-miR-686 mmu-miR-540-3p mmu-miR-666-3p mmu-miR-1927 mmu-miR-138-5p mmu-miR-541-5p mmu-miR-5126 mmu-miR-10a-5p mmu-miR-31-5p mmu-miR-302d-3p mmu-miR-1224-5p mmu-let-7i-5p mmu-miR-883b-3p
mmu-miR-344e-3p mmu-miR-106a-5p mmu-miR-1955-3p mmu-miR-155-5p mmu-let-7g-5p mmu-miR-7b-5p mmu-miR-340-5p mmu-miR-29a-3p mmu-miR-27a-3p mmu-miR-709 mmu-miR-350-3p mmu-miR-467a-5p mmu-miR-1912-3p mmu-miR-466a-5p mmu-miR-295-3p mmu-miR-98-5p mmu-miR-3470b mmu-miR-466i-3p mmu-miR-450b-5p mmu-miR-122-5p mmu-miR-466d-5p mmu-miR-17-5p mmu-miR-143-3p mmu-miR-5098 mmu-miR-669b-5p
mmu-miR-3473d mmu-miR-669f-3p mmu-miR-125b-5p mmu-miR-376a-3p mmu-miR-741-3p mmu-miR-499-5p mmu-miR-208b-3p mmu-let-7e-5p mmu-miR-124-3p mmu-miR-223-3p mmu-miR-542-3p mmu-miR-592-5p mmu-miR-21a-5p mmu-miR-1187 mmu-miR-883b-5p mmu-miR-93-5p mmu-miR-24-3p mmu-miR-3572-3p mmu-miR-466b-3p mmu-miR-674-5p mmu-miR-495-3p mmu-miR-3077-3p mmu-miR-3072-3p mmu-miR-544-3p mmu-miR-381-3p
mmu-miR-342-3p mmu-miR-207 mmu-miR-329-3p mmu-miR-292a-5p mmu-miR-3969 mmu-miR-125a-5p mmu-miR-16-5p mmu-miR-181a-5p mmu-miR-10b-5p mmu-miR-511-3p mmu-miR-466k mmu-miR-680 mmu-let-7c-5p mmu-miR-1a-3p mmu-miR-449a-5p mmu-miR-410-3p mmu-miR-291a-3p mmu-miR-145a-5p mmu-miR-129-5p mmu-miR-452-5p
